ubiquinone biosynthetic process
Mus musculus, Gene Ontology annotations

The chemical reactions and pathways resulting in the formation of ubiquinone, a lipid-soluble electron-transporting coenzyme.

Identifier: GO:0006744
Synonyms: coenzyme Q biosynthesis; coenzyme Q biosynthetic process; ubiquinone anabolism; ubiquinone biosynthesis; ubiquinone formation; ubiquinone synthesis
Parent terms: is a ubiquinone metabolic process; is a quinone biosynthetic process
Aspect: biological process
Evidence codes: IBA biological aspect of ancestor; IDA direct assay; IEA electronic annotation; IMP mutant phenotype; ISO sequence orthology; ISS sequence or structural similarity; NAS non-traceable author statement

Genes annotated directly (16):
- Coq2 (coenzyme Q2 4-hydroxybenzoate polyprenyltransferase): acts upstream of or within, ISO | involved in, IMP PMID:38697100; ISS; IBA; IEA; 1 more
- Coq3 (coenzyme Q3 methyltransferase): involved in, NAS PMID:28927698; IEA; ISS; IBA; 2 more
- Coq4 (coenzyme Q4): involved in, NAS PMID:28927698; IEA; ISS; IBA; 2 more
- Coq5 (coenzyme Q5 methyltransferase): involved in, NAS PMID:28927698; ISS; IBA; IEA; 2 more
- Coq6 (coenzyme Q6 monooxygenase): involved in, NAS PMID:28927698; IMP PMID:30737270; IEA; ISS; 2 more
- Coq7 (demethyl-Q 7): acts upstream of or within, IMP PMID:11585841; IMP PMID:11716496 | involved in, IMP PMID:11716496; NAS PMID:28927698; ISS; IEA; 2 more
- Coq8a (coenzyme Q8A): involved in, IMP PMID:27499294; ISS; IBA; IEA; 1 more
- Coq8b (coenzyme Q8B): involved in, ISS; IBA; IEA; ISO; 1 more
- Coq9 (coenzyme Q9): acts upstream of or within, IMP (occurs in heart) PMID:23255162; IMP (occurs in liver) PMID:23255162; IMP (occurs in telencephalon) PMID:23255162; IMP (occurs in metanephros) PMID:23255162; 2 more | involved in, IMP PMID:23255162; IMP PMID:25339443; NAS PMID:28927698; IEA; 3 more
- Fdx2 (ferredoxin 2): acts upstream of or within, ISO | acts upstream of positive effect, ISS; ISO | involved in, ISO
- Fdxr (ferredoxin reductase): acts upstream of positive effect, ISS; ISO | involved in, ISO
- Ndufa9 (NADH:ubiquinone oxidoreductase subunit A9): involved in, IBA
- Pdss1 (prenyl (solanesyl) diphosphate synthase, subunit 1): involved in, IDA PMID:16262699; IMP PMID:18437205; IBA; IEA; 1 more
- Pdss2 (prenyl (solanesyl) diphosphate synthase, subunit 2): involved in, IDA PMID:16262699; IMP PMID:18437205; IBA; IEA; 1 more
- Rtn4ip1 (reticulon 4 interacting protein 1): involved in, IBA; IEA; ISO
- Ubiad1 (UbiA prenyltransferase domain containing 1): involved in, ISS; IEA; ISO

Shown not to apply (1):
- Coq7 : acts upstream of or within, IMP PMID:19478076

Complexes and other annotated entities (1):
- CoQ biosynthetic complex: involved in, NAS PMID:28927698
